Organism: Homo sapiens
Source: Human Phenotype Ontology gene annotations

Genes with this phenotype in their diseases (2):
- EXT2 (exostosin glycosyltransferase 2): Multiple osteochondromas (ORPHA:321, very rare); exostoses, multiple, type 2 (OMIM:133701)
- EXT1 (exostosin glycosyltransferase 1): Multiple osteochondromas (ORPHA:321, very rare); exostoses, multiple, type 1 (OMIM:133700)

Phenotype: Peripheral nerve compression
Identifier: HP:0003406
Parent terms: is a Abnormal peripheral nervous system morphology
